Organism: Homo sapiens
Source: Probes & Drugs

Targets (5):
- PIK3CG (phosphatidylinositol-4,5-bisphosphate 3-kinase catalytic subunit gamma): biochemical pActivity 5.45
- EGFR (epidermal growth factor receptor): biochemical pActivity 8.62
- PIK3CD (phosphatidylinositol-4,5-bisphosphate 3-kinase catalytic subunit delta): biochemical pActivity 5.06
- PIK3CA (phosphatidylinositol-4,5-bisphosphate 3-kinase catalytic subunit alpha): biochemical pActivity 6.5
- PIK3CB (phosphatidylinositol-4,5-bisphosphate 3-kinase catalytic subunit beta): biochemical pActivity 5.03

Compound: PD134678
